Organism: Homo sapiens
Source: miEAA, miRTarBase mature

microRNAs (7):
hsa-miR-513b-3p, hsa-miR-431-5p, hsa-miR-153-5p, hsa-miR-5696, hsa-miR-1250-3p, hsa-miR-579-3p, hsa-miR-664b-3p

microRNA set: SMIM10
